microRNA set: Hba-a1
Species: Mus musculus
Database: miEAA, miRTarBase mature

microRNAs (1):
- mmu-miR-122-5p
